primary ovarian insufficiency 12
Danio rerio, Alliance of Genome Resources disease annotations

A primary ovarian insufficiency that has material basis in homozygous mutation in the SYCE1 gene on chromosome 10q26.

Identifier: DOID:0080869
Synonyms: POF12; premature ovarian failure 12
Parent terms: is a autosomal recessive disease; is a primary ovarian insufficiency
Evidence codes: IEA electronic annotation

Associated genes (1):
- si:ch211-199g17.9 (si:ch211-199g17.9): implicated via orthology, IEA based on SYCE1 (Hsa), Syce1 (Mmu)
